# D-lactate dehydrogenase (NAD+) activity

Organism: Schizosaccharomyces pombe
Source: Gene Ontology annotations
Aspect: molecular function
Evidence codes: IEA electronic annotation

Catalysis of the reaction: (R)-lactate + NAD+ = H+ + NADH + pyruvate.

Genes annotated directly (2):
- SPOM_SPAC186.07C (hydroxyacid dehydrogenase): enables, IEA
- SPOM_SPAC186.02C (hydroxyacid dehydrogenase): enables, IEA

Identifier: GO:0008720
Parent terms: is a D-lactate dehydrogenase activity; is a (2R)-2-hydroxyacid dehydrogenase (NAD+) activity
